Organism: Homo sapiens
Source: Harmonizome dataset CCLE Cell Line Gene CNV Profiles
Set type: cell line
Association: gene-cell line associations by copy number variation of gene across cell lines
Measurement: copy number variation by microarray

High copy number (40):
- WWC3 (WWC family member 3)
- ARHGAP11A (Rho GTPase activating protein 11A)
- KLHL8 (kelch like family member 8)
- AFF1 (ALF transcription elongation factor 1)
- BOK (BCL2 family apoptosis regulator BOK)
- OR4F4 (olfactory receptor family 4 subfamily F member 4)
- MYO18B (myosin XVIIIB)
- PTCH1 (patched 1)
- PPWD1 (peptidylprolyl isomerase domain and WD repeat containing 1)
- CENPK (centromere protein K)
- RGS7BP (regulator of G protein signaling 7 binding protein)
- KGD4 (alpha-ketoglutarate dehydrogenase subunit 4)
- SREK1 (splicing regulatory glutamic acid and lysine rich protein 1)
- BOK-AS1 (BOK antisense RNA 1)
- SREK1IP1 (SREK1 interacting protein 1)
- CENPH (centromere protein H)
- CCNB1 (cyclin B1)
- SLC30A5 (solute carrier family 30 member 5)
- LOC100303749
- RNF180 (ring finger protein 180)
- PIK3R1 (phosphoinositide-3-kinase regulatory subunit 1)
- TRIM23 (tripartite motif containing 23)
- TRAPPC13 (trafficking protein particle complex subunit 13)
- SHISAL2B (shisa like 2B)
- HTR1A (5-hydroxytryptamine receptor 1A)
- CCDC125 (coiled-coil domain containing 125)
- TAF9 (TATA-box binding protein associated factor 9)
- RAD17 (RAD17 checkpoint clamp loader component)
- CDK7 (cyclin dependent kinase 7)
- SGTB (small glutamine rich tetratricopeptide repeat co-chaperone beta)
- ADAMTS6 (ADAM metallopeptidase with thrombospondin type 1 motif 6)
- DIMT1 (DIM1 rRNA methyltransferase and ribosome maturation factor)
- CWC27 (CWC27 spliceosome associated cyclophilin)
- LRRC70 (leucine rich repeat containing 70)
- NLN (neurolysin)
- CD180 (CD180 molecule)
- ERBIN (erbb2 interacting protein)
- KIF2A (kinesin family member 2A)
- IPO11 (importin 11)
- MARVELD2 (MARVEL domain containing 2)

Low copy number (28):
- RNF34 (ring finger protein 34)
- NUP37 (nucleoporin 37)
- ATP13A4 (ATPase 13A4)
- AKR1C4 (aldo-keto reductase family 1 member C4)
- SRP72 (signal recognition particle 72)
- SDK2 (sidekick cell adhesion molecule 2)
- TPTE2P5 (TPTE2 pseudogene 5)
- MXI1 (MAX interactor 1, dimerization protein)
- NLGN4X (neuroligin 4 X-linked)
- HEATR4 (HEAT repeat containing 4)
- HYDIN (HYDIN axonemal central pair apparatus protein)
- SPRNP1 (shadow of prion protein pseudogene 1)
- SYCE1 (synaptonemal complex central element protein 1)
- CASC15 (cancer susceptibility 15)
- NOMO2 (NODAL modulator 2)
- KIR3DL1 (killer cell immunoglobulin like receptor, three Ig domains and long cytoplasmic tail 1)
- GRIA2 (glutamate ionotropic receptor AMPA type subunit 2)
- GLRB (glycine receptor beta)
- ABCC6P1 (ATP binding cassette subfamily C member 6 pseudogene 1)
- DTX2P1-UPK3BP1-PMS2P11 (DTX2P1-UPK3BP1-PMS2P11 readthrough, transcribed pseudogene)
- CNTN5 (contactin 5)
- MIR4473 (microRNA 4473)
- CHL1 (cell adhesion molecule L1 like)
- LOC392196 (ubiquitin specific peptidase 17 like family member 2 pseudogene)
- ZNF705D (zinc finger protein 705D)
- RNF103-CHMP3 (RNF103-CHMP3 readthrough)
- RMND5A (required for meiotic nuclear division 5 homolog A)
- MIR4474 (microRNA 4474)

Gene list: NALM19
cell line derived from haematopoietic_and_lymphoid_tissue (Cancer Cell Line Encyclopedia)
